Organism: Homo sapiens
Source: Harmonizome dataset Biocarta Pathways
Set type: pathway
Association: protein-pathway associations from curated pathways
Measurement: association by literature curation

Genes (27):
- PIK3CA (phosphatidylinositol-4,5-bisphosphate 3-kinase catalytic subunit alpha)
- PPP1R12B (protein phosphatase 1 regulatory subunit 12B)
- GNA12 (G protein subunit alpha 12)
- F2RL3 (F2R like thrombin or trypsin receptor 3)
- ARFGEF1 (ARF guanine nucleotide exchange factor 1)
- F2R (coagulation factor II thrombin receptor)
- GBF1 (golgi brefeldin A resistant guanine nucleotide exchange factor 1)
- PRKCB (protein kinase C beta)
- ARFGEF2 (ARF guanine nucleotide exchange factor 2)
- CYTH4 (cytohesin 4)
- PIK3R1 (phosphoinositide-3-kinase regulatory subunit 1)
- PRKCA (protein kinase C alpha)
- PTK2B (protein tyrosine kinase 2 beta)
- GNB1 (G protein subunit beta 1)
- GNAQ (G protein subunit alpha q)
- GNAI1 (G protein subunit alpha i1)
- F2 (coagulation factor II, thrombin)
- GNA13 (G protein subunit alpha 13)
- MAP3K7 (mitogen-activated protein kinase kinase kinase 7)
- CYTH3 (cytohesin 3)
- ROCK1 (Rho associated coiled-coil containing protein kinase 1)
- CYTH2 (cytohesin 2)
- RHOA (ras homolog family member A)
- CYTH1 (cytohesin 1)
- GNGT1 (G protein subunit gamma transducin 1)
- ADCY1 (adenylate cyclase 1)
- PLCB1 (phospholipase C beta 1)

Set: thrombin signaling and protease-activated receptors
Link: http://cgap.nci.nih.gov/Pathways/BioCarta/h_Par1Pathway
